Organism: Homo sapiens
Source: ChEA3 tissue library, brain
Content: genes co-expressed with the factor in samples of this tissue

Co-expressed genes (300):
ZIC1, MEST, ZIC4, TPBG, ZIC2, ZIC5, OTX2, RPS3A, TRPM3, CBLN1, COLEC12, NYNRIN, COL4A5, EFNA5, CTNNB1, RSPO3, ZFHX4, RPS11, WLS, SLC7A8, CCNG1, RPL15, RDH10, WNT2B, RPL7,
MAGED2, LMX1A, TUSC3, HEPH, LRATD2, EEF1G, SLC44A2, SEPTIN2, COL4A6, EIF3E, MFAP2, CCNG2, EGFL6, USP22, CCDC85C, MTCL2, MAF, GABRA6, LMAN1, GPC3, SALL2, BARHL2, SKIDA1, RPE65, FAT2,
NONO, GREB1L, CBLN3, BARHL1, PDE3A, GRM4, NR6A1, FBN2, RSPO1, FBN3, IL16, RP11-572P18.1, ERLIN2, MORF4L2, GAS1, XPO1, OBSCN, OGT, EEF1A1, ARNT, COL26A1, SEMA6A, EIF4EP2, MMRN1, GSTP1,
OTX1, P4HA1, MAB21L1, CCNG1P1, CXADR, PRR35, SHISA2, MORF4L1, RP6-24A23.6, GALNT12, LPAR4, COL2A1, CRTAM, CRYZ, ETV1, TMEM41B, TSPAN9, SINHCAF, SLC1A6, YWHAE, SDC2, HNRNPA0, EN2, CNTNAP2, CIMAP1B,
TSPAN6, MDGA1, PPP1CB, ZP2, IGLON5, AVPR2, IRS4, CDC42BPG, CHN2, FIGN, SLC22A31, PARD6B, BAMBI, LRP2, SLITRK6, SEMA6C, TIA1, ANKRD10, EIF4G2, DDX17, TLE4, MID1, FEZF1, SPARC, SHROOM3,
TGIF1, ABLIM1, ZNF532, LAPTM4A, CEMIP2, COL27A1, RP11-974F13.5, TIAM1, LRRC77P, RAX, CA4, SULF1, NOTCH2, TMEM47, ADAMTS18, FZD7, FSTL1, AASS, SLC71A1, EIF4E, RP11-206L10.2, DAB2IP, CSNK1A1, MAGED1, ECEL1,
HSPD1P15, FZD3, ENO1, RAD51B, CTNND1, SAR1A, MS4A6A, LCN8, ZNF185, YWHAQ, PDCD4, SP3, ARMCX2, BRD3, EPHA7, NIPSNAP1, IL17RD, LLGL1, IFT140, CADM1, GLIS3, PTBP2, RPSA2, SSPOP, ST6GALNAC3,
CGGBP1, JMJD7-PLA2G4B, AJUBA, CACNA1G, PTPRG, PTPN13, BMP2, PAMR1, STON1, TMEM64, TLE2, DCAF16, PEX2, NRIP2, IGSF3, RFX3, MTCL1, FNBP1L, PRTG, RBM47, G3BP1, GPRC5C, SERINC5, CCDC88B, GDF7,
DAO, PAN3, PLXNB2, CACHD1, TNXB, UBA1, GPBP1, C9orf72, AXIN2, GTF2IP4, C11orf52, GIGYF1, LDHB, ANP32E, NREP, COPZ1, PTGIS, CNTFR, KRT19P1, WSB1, PCP2, RPS16P9, ATP11C, GNG13, NEDD1,
EFNA2, CTBS, TMED7, EIF2S3, TBC1D9, SHISA8, LTA4H, TNPO1, ARID2, EMC2, TRO, TMEM263, GLG1, B4GALT4, SOX9, TCF12, TMEM209, GJA1, C8orf48, TGFBR1, HMGCS1, ARMCX6, ZIC3, CIRBP, JKAMP,
NLGN2, CBX5, CANX, SLC35E2B, STRN3, DCHS1, LRRN2, RELN, DDX5, EIF4EBP2, CACNA2D2, RBBP4P1, TNMD, HBP1, CUL7, PGM5, CEACAM3, RAF1, RPL31P35, PLK5, UBE3D, CDH2, PVALB, PLCB4, SP1,
ACTN3, PCNP, MAGT1, RPS2P5, IGDCC4, AC009961.2, DOC2B, RPS3AP26, RPL3, OCLN, ARID3C, PAQR3, MUM1, TNNT1, KDM2B, HSP90AB1, ADAM10, SRP9, RP11-296L22.7, SF3B1, LMAN1L, RGL2, ARL4C, NXPH3, TMED4

Transcription factor: ZNF521 (zinc finger protein 521)
